Organism: Homo sapiens
Source: miEAA, NPInter mature

microRNAs (13):
hsa-miR-199b-5p, hsa-miR-376b-3p, hsa-miR-200a-5p, hsa-miR-141-3p, hsa-miR-196b-3p, hsa-miR-199a-5p, hsa-miR-186-3p, hsa-miR-4306, hsa-miR-214-5p, hsa-miR-493-5p, hsa-miR-455-3p, hsa-miR-376a-3p, hsa-miR-185-3p

microRNA set: DNM3OS
